Organism: Candidozyma auris
Source: Gene Ontology annotations
Aspect: molecular function
Evidence codes: IEA electronic annotation

Genes annotated directly (1):
- CJI97_003449: enables, IEA

GO term: isocitrate lyase activity
Catalysis of the reaction: isocitrate = glyoxylate + succinate.
Identifier: GO:0004451
Parent terms: is a oxo-acid-lyase activity
